HHIPL1 (Homo sapiens): relations recorded in curated interaction databases

HHIPL1 interacts with ACOT9 (BioGRID) [PMID 33961781]; ATAD3B (BioGRID) [PMID 33961781]; BANP (IntAct/BioGRID) [PMID 32296183]; C8B (BioGRID) [PMID 33961781]; CDC7 (BioGRID) [PMID 33961781]; CDK5RAP1 (BioGRID) [PMID 33961781]; COL12A1 (BioGRID) [PMID 33961781]; CTU1 (BioGRID) [PMID 33961781]; DDX11 (BioGRID) [PMID 33961781]; DHRS4 (BioGRID) [PMID 33961781]; DYM (BioGRID) [PMID 33961781]; EFEMP2 (IntAct/BioGRID) [PMID 32296183]; ERFE (BioGRID) [PMID 33961781]; ETV3 (BioGRID) [PMID 33961781]; EZH2 (BioGRID) [PMID 36517590]; HSPA5 (BioGRID) [PMID 33961781]; IHO1 (BioGRID) [PMID 33961781]; ITPA (BioGRID) [PMID 33961781]; KRTAP1-3 (IntAct/BioGRID) [PMID 32296183]; MYCBP2 (BioGRID) [PMID 33961781]; MYO19 (BioGRID) [PMID 33961781]; MYO1D (BioGRID) [PMID 33961781]; NRF1 (IntAct/BioGRID) [PMID 32296183]; POLRMT (BioGRID) [PMID 33961781]; SCO2 (BioGRID) [PMID 33961781].
HHIPL1 interacts with SIL1 (BioGRID) [PMID 33961781]; SLC27A4 (BioGRID) [PMID 33961781]; TMEM201 (BioGRID) [PMID 33961781].